Organism: Homo sapiens
Source: miEAA, miRBase Seed family mature

microRNAs (4):
hsa-miR-548x-5p, hsa-miR-548aj-5p, hsa-miR-548g-5p, hsa-miR-548f-5p

microRNA set: GCAAAAG
